Organism: Homo sapiens
Source: Enrichr library Rare Diseases AutoRIF ARCHS4 Predictions
Set type: genes associated with a disease
Resource: https://amp.pharm.mssm.edu/geneshot/

Genes (200):
ABLIM2 AC013461.1 ACO2 ACTA1 ACTN2 ACTN3 ADPRHL1 ADSS1 AGL ALDH2 ALPK3 AMPD1 ANKRD23 APOBEC2 ARHGEF10L ART3 ASB10 ASB2 ATP2A1 ATP2A2 BIN1 C10orf71 CA3 CACNA1S CACNG1
CAMTA2 CAND2 CAP2 CASQ1 CAVIN4 CH17-472G23.4 CKM CKMT2 CLIC5 CMYA5 COBL COQ8A CORO6 COX6A2 CRAT CSRP3 CYP2J2 DCAF6 DES DHRS7C DUSP13B DUSP29 DUSP3 ENO3 ESRRA
FBP2 FBXO40 FHL1 FHL3 FITM1 FXYD1 FYCO1 GAMT GOT1 GPD1L GPT HHATL HJV HRC HSPB6 HSPB7 HSPB8 JPH1 JPH2 KBTBD12 KCNJ12 KIF1C KLHL31 KLHL38 KLHL40
KLHL41 LDB3 LDHD LMOD2 LRRC14B LRRC2 LRRC20 LRRC39 MAOB MAP4 MB MFN2 MLIP MYADML2 MYBPC1 MYBPC2 MYF6 MYH1 MYH2 MYH7 MYL1 MYL3 MYLK2 MYO18A MYO18B
MYOM1 MYOM2 MYOM3 MYORG MYOT MYOZ1 MYOZ3 MYPN NDRG2 NEB NFE2L1 NRAP NT5C1A OBSCN OGDH OPTN PACSIN3 PADI2 PDE4DIP PDLIM3 PEBP4 PERM1 PFKFB1 PFKM PGAM2
PGM1 PINK1 PLPP7 PPDPFL PPP1R3A PPP1R3C PRKACA PRKAG3 PROB1 PTP4A3 PYGM RBM24 RP11-766F14.2 RP5-966M1.6 RPL3L RPL7P3 RTN2 RYR1 S100A1 SAMD4A SCN1B SCN4A SEC16B SEMA6C SGCA
SGCG SH3BGR SHISA4 SLC20A2 SLC25A4 SLN SMCO1 SMPX SMTNL1 SMTNL2 SMYD1 SNTA1 SPEG SRL SRPK3 STAC3 STBD1 STYXL2 SVIL SYNM SYNPO SYNPO2L SYPL2 TACC2 TCAP
TCEA3 TEF TMEM38A TMEM52 TMOD4 TMT1A TNNC1 TNNC2 TNNI2 TNNT1 TNNT3 TOM1L2 TPM2 TRDN TRIM54 TTN TXLNB UCP3 UNC45B USP13 WDTC1 WI2-1896O14.1 XIRP1 XIRP2 ZBTB47

Set: Normokalemic periodic paralysis
